response to iron ion starvation
Candida albicans SC5314, Gene Ontology annotations

Any process that results in a change in state or activity of a cell or an organism (in terms of movement, secretion, enzyme production, gene expression, etc.) as a result of a starvation stimulus, deprivation of iron ion.

Identifier: GO:1990641
Parent terms: is a response to metal ion starvation
Aspect: biological process
Evidence codes: IMP mutant phenotype

Genes annotated directly (1):
- RAP1 (DNA-binding transcription factor): acts upstream of or within, IMP PMID:40265929
